GO term: laminin trimer
Species: Mus musculus
Database: Gene Ontology annotations
Description: A large, extracellular glycoprotein complex composed of three different polypeptide chains, alpha, beta and gamma. Provides an integral part of the structural scaffolding of basement membranes.
Identifier: GO:0043256
Parent terms: is a extracellular protein-containing complex; part of laminin network
Child terms with annotated genes: laminin-111 trimer (3); laminin-211 trimer (4); laminin-121 trimer (4); laminin-221 trimer (3); laminin-332 trimer (4); laminin-311 trimer (3); laminin-321 trimer (3); laminin-411 trimer (3); laminin-421 trimer (3); laminin-511 trimer (3); laminin-521 trimer (3); laminin-213 trimer (3); laminin-3B32 trimer (3); laminin-423 trimer (3); laminin-522 trimer (3); laminin-523 trimer (3)
Aspect: cellular component
Evidence codes: IBA biological aspect of ancestor; IDA direct assay

Genes annotated directly (7):
- Lamb2 (laminin, beta 2): part of, IDA PMID:8034675; IBA
- Lama1 (laminin, alpha 1): part of, IDA PMID:8034675
- Lamb1 (laminin B1): part of, IDA PMID:8034675; IBA
- Pmp22 (peripheral myelin protein 22): part of, IDA PMID:16436605
- Lamb3 (laminin, beta 3): part of, IBA
- Ntn4 (netrin 4): part of, IBA
- Megf9 (multiple EGF-like-domains 9): part of, IBA

Further genes annotated to more specific terms (7):
Lamc3, Lama5, Lamc2, Lamc1, Lama4, Lama3, Lama2
